# kainate selective glutamate receptor complex

Organism: Homo sapiens
Source: Harmonizome dataset COMPARTMENTS Curated Protein Localization Evidence Scores
Set type: cellular component
Association: protein-cellular component associations by integrating evidence from manual literature curation
Measurement: association by literature curation

An assembly of four or five subunits which form a structure with an extracellular N-terminus and a large loop that together form the ligand binding domain. The C-terminus is intracellular. The ionotropic glutamate receptor complex itself acts as a ligand gated ion channel; on binding glutamate, charged ions pass through a channel in the center of the receptor complex. Kainate receptors are multimeric assemblies of GluR5-7 and KA-1/2 subunits. (Gene Ontology, GO_0032983)

Genes (7):
- GRIK1 (glutamate ionotropic receptor kainate type subunit 1)
- GRIK2 (glutamate ionotropic receptor kainate type subunit 2)
- GRIK3 (glutamate ionotropic receptor kainate type subunit 3)
- GRIK4 (glutamate ionotropic receptor kainate type subunit 4)
- GRIK5 (glutamate ionotropic receptor kainate type subunit 5)
- NETO1 (neuropilin and tolloid like 1)
- NETO2 (neuropilin and tolloid like 2)
